Structure: pm2VR
Species: Caenorhabditis elegans
Database: Alliance of Genome Resources curated wild-type expression
Description: Pharyngeal muscle cell (nucleus)
Identifier: WBbt:0004327
Parent terms: is a pm2 precursor

Genes expressed here (1):
- ceh-2 (Homeobox protein ceh-2): (Nematoda Life Stage, in situ reporter) PMID:12810585; (Nematoda Life Stage, immunohistochemistry) PMID:12810585
